# chemical homeostasis (GO:0048878)

Organism: Mus musculus
Source: miEAA, GO Annotations indirect mature

microRNAs (23):
mmu-miR-3074-5p, mmu-miR-669c-3p, mmu-miR-322-5p, mmu-miR-195a-5p, mmu-miR-16-5p, mmu-miR-497b, mmu-miR-340-5p, mmu-miR-140-3p, mmu-miR-329-3p, mmu-miR-3093-5p, mmu-miR-497a-5p, mmu-miR-3473c, mmu-miR-1907, mmu-miR-15a-5p, mmu-miR-466f-3p, mmu-miR-3102-3p, mmu-miR-467f, mmu-miR-136-5p, mmu-miR-15b-5p, mmu-miR-1199-5p, mmu-miR-362-3p, mmu-miR-1930-5p, mmu-miR-466q
